response to prostaglandin E
Gallus gallus, Gene Ontology annotations

Any process that results in a change in state or activity of a cell or an organism (in terms of movement, secretion, enzyme production, gene expression, etc.) as a result of a prostagladin E stimulus.

Identifier: GO:0034695
Synonyms: response to prostaglandin E stimulus
Parent terms: is a response to prostaglandin; is a response to alcohol; is a response to ketone
Child terms with annotated genes: cellular response to prostaglandin E stimulus (4)
Aspect: biological process
Evidence codes: IEA electronic annotation

Genes annotated directly (1):
- GNAI1 (G protein subunit alpha i1): involved in, IEA

Further genes annotated to more specific terms (4):
ADCY6, AKAP8, PTGER2, SFRP1
